Curated Gene Ontology annotations of one organism
Evidence codes: EXP inferred from experiment; IDA direct assay; IMP mutant phenotype; IPI physical interaction; ISS sequence or structural similarity; TAS traceable author statement

extracellular region (cellular component, GO:0005576)
- UL7 (CEACAM1-like protein UL7): located in, ISS

host cell Golgi apparatus (cellular component, GO:0044177)
- UL71 (Tegument protein UL51 homolog): located in, ISS

host cell Golgi membrane (cellular component, GO:0044178)
- UL37 (UL37 immediate early glycoprotein): located in, EXP PMID:8794367

host cell cytoplasm (cellular component, GO:0030430)
- US18 (Transmembrane protein US18): located in, EXP PMID:40450990
- UL38 (Apoptosis inhibitor UL38): located in, ISS
- UL94 (Cytoplasmic envelopment protein 2): located in, EXP PMID:22414299
- UL83 (65 kDa phosphoprotein): located in, EXP PMID:17715235
- UL32 (Large structural phosphoprotein): located in, EXP PMID:21411515
- UL35 (Protein UL35): located in, EXP PMID:32466380; located in, EXP PMID:21489587
- UL33 (G protein-coupled receptor homolog UL33): located in, ISS
- UL71: located in, ISS
- UL31 (Protein UL31): located in, IDA PMID:29937271
- UL5 (Protein UL5): located in, EXP PMID:31739185
- UL88 (Protein UL88): located in, EXP PMID:32376624; located in, EXP PMID:40638072
- UL42 (Protein UL42): located in, EXP PMID:31107917
- UL23 (Tegument protein UL23): located in, EXP PMID:29377960; located in, EXP PMID:34305856

host cell cytoplasmic vesicle (cellular component, GO:0044161)
- UL32: located in, IDA PMID:20089649

host cell endoplasmic reticulum (cellular component, GO:0044165)
- UL11 (Protein UL11): located in, ISS
- UL82 (Protein pp71): located in, EXP PMID:28132838
- UL116 (Uncharacterized protein UL116): located in, EXP PMID:26937030

host cell endoplasmic reticulum membrane (cellular component, GO:0044167)
- UL37: located in, EXP PMID:8794367; located in, EXP PMID:15218184
- US6 (Unique short US6 glycoprotein): is active in, IDA PMID:9175839

host cell lysosome (cellular component, GO:0044187)
- US18: located in, EXP PMID:24787765

host cell membrane (cellular component, GO:0033644)
- gN (Envelope glycoprotein N): located in, EXP PMID:12111433
- UL42: located in, ISS

host cell mitochondrial membrane (cellular component, GO:0044191)
- UL37: located in, EXP PMID:15218184; located in, EXP PMID:20504938

host cell mitochondrion (cellular component, GO:0033650)
- UL13 (Uncharacterized protein UL13): located in, EXP PMID:40652815; located in, EXP PMID:34344827

host cell nuclear inner membrane (cellular component, GO:0044201)
- NEC1 (Nuclear egress protein 1): located in, EXP PMID:31980459; located in, EXP PMID:26511021; located in, EXP PMID:25339763
- NEC2 (Nuclear egress protein 2): located in, EXP PMID:26511021; located in, EXP PMID:31980459; located in, EXP PMID:25339763

host cell nucleus (cellular component, GO:0042025)
- UL112/UL113 (Early phosphoprotein p84): located in, EXP PMID:2824853; located in, EXP PMID:16501081
- UL38: located in, ISS
- UL94: located in, EXP PMID:22414299
- UL123 (Immediate early protein IE1): located in, EXP PMID:34370791
- UL83: located in, EXP PMID:29263269; located in, EXP PMID:17715235; located in, EXP PMID:7815485
- UL87 (Protein UL87): located in, EXP PMID:34339482
- UL44 (DNA polymerase processivity factor): located in, EXP PMID:21784501; located in, EXP PMID:30867312; located in, EXP PMID:20739543
- UL26 (Tegument protein UL26): located in, ISS
- UL35: located in, IDA PMID:15308743; located in, EXP PMID:11836424; located in, EXP PMID:22072767
- UL27 (Protein UL27): located in, ISS
- UL31: located in, IDA PMID:29937271
- UL76 (Protein UL76): located in, EXP PMID:18617993; located in, EXP PMID:10993928
- UL69 (mRNA export factor ICP27 homolog): located in, EXP PMID:26178996
- UL82: located in, IDA PMID:15308743; located in, EXP PMID:19369322
- UL117 (Protein UL117): located in, EXP PMID:18216115
- UL79 (Protein UL79): located in, EXP PMID:21367901; located in, EXP PMID:34339482
- UL88: located in, EXP PMID:40638072
- UL122 (Viral transcription factor IE2): located in, ISS

host cell perinuclear region of cytoplasm (cellular component, GO:0044220)
- UL32: located in, IDA PMID:20089649

host cell peroxisome (cellular component, GO:0120149)
- UL37: located in, EXP PMID:32726614; located in, EXP PMID:27181750

host cell plasma membrane (cellular component, GO:0020002)
- UL33: located in, EXP PMID:11886592
- UL11: located in, EXP PMID:9267452
- UL7: located in, EXP PMID:21670740
- UL8 (Membrane protein UL8): located in, EXP PMID:29467314

host cell viral assembly compartment (cellular component, GO:0072517)
- UL32: located in, IDA PMID:20089649

viral tegument (cellular component, GO:0019033)
- UL94: located in, EXP PMID:19345970
- UL83: located in, TAS
- UL26: located in, EXP PMID:11967300
- UL35: located in, EXP PMID:15452216
- UL71: located in, ISS
- UL103 (Cytoplasmic envelopment protein 1): located in, EXP PMID:15452216
- UL88: located in, EXP PMID:32376624

virion membrane (cellular component, GO:0055036)
- UL130 (Uncharacterized protein UL130): located in, ISS
- gH (Envelope glycoprotein H): located in, ISS
- UL128 (Uncharacterized protein UL128): located in, ISS
- gN: located in, EXP PMID:12111433

molecular sequestering activity (molecular function, GO:0140313)
- US6: enables, IDA (part of symbiont-mediated suppression of host antigen processing and presentation of peptide antigen via MHC class I; occurs in host cell endoplasmic reticulum membrane; directly negatively regulates ATP binding) PMID:9175839

protein binding (molecular function, GO:0005515)
- UL111A (Viral interleukin-10 homolog): enables, IPI with UniProtKB:Q13651 PMID:12093920; enables, IPI with UniProtKB:Q13651 PMID:15837194
- US28 (G protein-coupled receptor homolog US28): enables, IPI with UniProtKB:P78423 PMID:25745166
- UL83: enables, IPI with UniProtKB:O96017 PMID:16477038
- UL32: enables, IPI with UniProtKB:Q96G01 PMID:20089649
- UL37: enables, IPI with UniProtKB:Q8WXG1 PMID:21527675; enables, IPI with UniProtKB:Q07812 PMID:23213219
- UL69: enables, IPI with UniProtKB:Q7KZ85 PMID:10933715
- US11 (Unique short US11 glycoprotein): enables, IPI with UniProtKB:Q9BUN8 PMID:15215856
- US32 (Uncharacterized protein HHRF7): enables, IPI with UniProtKB:Q12959 PMID:24550280
- H301 (Glycoprotein UL18): enables, IPI with UniProtKB:Q8NHL6 PMID:17869268; enables, IPI with UniProtKB:Q8NHL6 PMID:18094328; enables, IPI with UniProtKB:Q8NHL6 PMID:9285411

protein serine kinase activity (molecular function, GO:0106310)
- UL97 (Serine/threonine protein kinase UL97): enables, EXP PMID:25339763

DNA-templated viral transcription (biological process, GO:0039695)
- UL123: involved in, ISS
- UL35: involved in, IDA PMID:15308743
- UL82: involved in, IDA PMID:15308743
- UL122: involved in, ISS

adhesion of symbiont to host cell (biological process, GO:0044650)
- UL129 (Uncharacterized protein UL129): involved in, EXP PMID:17942555

bidirectional double-stranded viral DNA replication (biological process, GO:0039686)
- UL112/UL113: involved in, IDA PMID:8230421
- DBP (Major DNA-binding protein): involved in, IDA PMID:8230421
- UL102 (DNA helicase/primase complex-associated protein): involved in, IDA PMID:8230421
- HELI (DNA replication helicase): involved in, IDA PMID:8230421
- UL123: involved in, IDA PMID:8230421
- UL44: involved in, IDA PMID:8230421
- UL70 (DNA primase): involved in, IDA PMID:8230421
- UL54 (DNA polymerase catalytic subunit): involved in, IDA PMID:8230421
- IRS1 (Protein IRS1): involved in, IDA PMID:8230421
- UL122: involved in, IDA PMID:8230421

negative regulation of type II interferon production (biological process, GO:0032689)
- H301: involved in, IDA (occurs in mature T cell) PMID:17869268

receptor internalization (biological process, GO:0031623)
- H301: involved in, TAS PMID:17869268

symbiont-mediated suppression of host antigen processing and presentation (biological process, GO:0039588)
- US11: involved in, TAS PMID:16449189

symbiont-mediated suppression of host antigen processing and presentation of peptide antigen via MHC class I (biological process, GO:0046776)
- US6: involved in, IDA PMID:9175839

symbiont-mediated suppression of host innate immune response (biological process, GO:0052170)
- UL31: involved in, IDA PMID:29937271

symbiont-mediated suppression of host natural killer cell activation (biological process, GO:0039672)
- UL40 (Protein UL40): involved in, IDA PMID:10799855

symbiont-mediated suppression of host pro-inflammatory cytokine signaling (biological process, GO:0141173)
- UL8: involved in, EXP PMID:29467314

symbiont-mediated transformation of host cell (biological process, GO:0019087)
- US28: involved in, IDA PMID:20978345

viral DNA genome packaging (biological process, GO:0019073)
- CVC1 (Capsid vertex component 1): involved in, IMP PMID:27009952
- CVC2 (Capsid vertex component 2): involved in, IMP PMID:27009952
- TRM2 (Tripartite terminase subunit 2): involved in, IMP PMID:23175377

Organism: Human herpesvirus 5 strain AD169
